EPHX4
Homo sapiens, miEAA, miRTarBase mature

microRNAs (13):
hsa-miR-4698, hsa-miR-519d-5p, hsa-miR-6828-5p, hsa-miR-550b-3p, hsa-miR-671-5p, hsa-let-7g-3p, hsa-miR-4694-3p, hsa-miR-3145-5p, hsa-miR-6079, hsa-let-7a-2-3p, hsa-miR-493-5p, hsa-let-7c-3p, hsa-miR-508-5p
